cholinesterase activity
Sus scrofa, Gene Ontology annotations

Catalysis of the reaction: an acylcholine + H2O = choline + a carboxylic acid anion.

Identifier: GO:0004104
Parent terms: is a carboxylic ester hydrolase activity
Child terms with annotated genes: acetylcholinesterase activity (2)
Aspect: molecular function
Evidence codes: IEA electronic annotation; ISS sequence or structural similarity

Genes annotated directly (2):
- ACHE (acetylcholinesterase): enables, IEA
- BCHE (butyrylcholinesterase): enables, IEA; ISS
